# protein-phosphocysteine-N-acetylglucosamine phosphotransferase system transporter activity

Organism: Escherichia coli K-12
Source: Gene Ontology annotations
Aspect: molecular function
Evidence codes: EXP inferred from experiment; IDA direct assay; NAS non-traceable author statement

Catalysis of the PEP-dependent, phosphoryl transfer-driven transport of substances across a membrane. The transport happens by catalysis of the reaction: protein S-phosphocysteine + N-acetylglucosamine (out) = protein cysteine + N-acetylglucosamine-6-phosphate (in).

Genes annotated directly (1):
- nagE (N-acetylglucosamine-specific PTS enzyme IIABC component): enables, EXP PMID:3056518; IDA PMID:3056518; NAS PMID:8246840

Identifier: GO:0090586
Parent terms: is a protein-phosphocysteine-sugar phosphotransferase activity
